Organism: Homo sapiens
Source: Harmonizome dataset GO Biological Process Annotations 2025
Set type: biological process
Association: gene-biological process associations from curated gene annotations
Measurement: association by literature curation

Genes (44):
ABCB1, FOXM1, AURKA, KHDRBS1, CCNY, CDC25B, FBXL15, LATS1, WEE1, CDC25C, BRSK2, PLK3, MASTL, CHEK2, AURKB, ENSA, CDK2, CCNB1, PKMYT1, TPD52L1, KDM8, CDC25A, PPME1, UXT, DNM2,
PLK1, CDK14, BIRC5, UBE2A, AKAP8L, USP22, NES, MELK, FBXL7, TAF2, CDK1, ARPP19, USH1C, CCNA2, LCMT1, PLCB1, AKAP8, CCDC57, BRSK1

Set: cell cycle G2/M phase transition
The cell cycle process by which a cell in G2 phase commits to M phase. (Gene Ontology, GO_0044839)
Link: http://amigo.geneontology.org/amigo/term/GO:0044839
